GO term: protein asparagine deamidase activity
Species: Xenopus laevis
Database: Gene Ontology annotations
Description: Catalysis of the reaction: L-asparaginyl-[protein] + H2O = L-aspartyl-[protein] + NH4+.
Identifier: GO:0160260
Parent terms: is a hydrolase activity, acting on carbon-nitrogen (but not peptide) bonds, in linear amides; is a catalytic activity, acting on a protein
Child terms with annotated genes: protein-N-terminal asparagine amidohydrolase activity (2); histone H1 asparagine deamidase activity (2)
Aspect: molecular function
Evidence codes: IEA electronic annotation; ISS sequence or structural similarity

Genes annotated directly (2):
- ctps1.L (CTP synthase 1 L homeolog): enables, ISS; IEA
- ctps1.S (CTP synthase 1 S homeolog): enables, ISS; IEA

Further genes annotated to more specific terms (2):
- ntan1.L (N-terminal asparagine amidase L homeolog)
- ntaq1.S (N-terminal glutamine amidase 1 S homeolog)
